GO term: glycerol-3-phosphate shuttle
Species: Gallus gallus
Database: Gene Ontology annotations
Description: The process of transferring reducing equivalents from NADH in the cytosol into the mitochondria via glycerol-3-phosphate. Cytosolic glycerol-3-phosphate dehydrogenase uses NADH to convert dihydroxyacetone phosphate (DHAP) to glycerol-3-phosphate (G3P) in the cytosol; G3P then diffuses into the mitochondria where mitochondrial glycerol-3-phosphate dehydrogenase uses FAD to convert G3P back to DHAP; the electrons on the reduced FADH2 are then available for use in the electron transport chain, and DHAP returns to the cytosol to complete the cycle.
Identifier: GO:0006127
Synonyms: glycerol phosphate shuttle; glycerophosphate shuttle
Parent terms: is a NAD+ metabolic process
Aspect: biological process
Evidence codes: IBA biological aspect of ancestor; IEA electronic annotation

Genes annotated directly (1):
- GPD2 (glycerol-3-phosphate dehydrogenase 2): involved in, IBA; IEA
